negative regulation of growth
Dictyostelium discoideum, Gene Ontology annotations

Any process that stops, prevents or reduces the rate or extent of growth, the increase in size or mass of all or part of an organism.

Identifier: GO:0045926
Synonyms: down regulation of growth; down-regulation of growth; downregulation of growth
Parent terms: is a regulation of growth; is a negative regulation of biological process
Regulates: negatively regulates growth
Child terms with annotated genes: negative regulation of cell growth (2); negative regulation of developmental growth (3)
Aspect: biological process
Evidence codes: IMP mutant phenotype

Genes annotated directly (1):
- DDB_G0294557 (hypothetical protein): acts upstream of or within, IMP PMID:24807902

Further genes annotated to more specific terms (5):
crlA, ctnA, DDB_G0268162, dwwA, gpaI
